Organism: Homo sapiens
Source: Rat Genome Database disease ontology annotations
Evidence codes: EXP inferred from experiment; IAGP association of genotype and phenotype; ISS sequence or structural similarity

Genes annotated directly (8):
- AEBP2 (AE binding protein 2): ISS from MouseDO
- EDN3 (endothelin 3): IAGP from ClinVar PMID:25741868; IAGP PMID:8630502
- EDNRB (endothelin receptor type B): IAGP from ClinVar PMID:25741868; IAGP PMID:8634719
- MITF (melanocyte inducing transcription factor): IAGP from ClinVar; IAGP from ClinVar PMID:30311386; IAGP PMID:8589691
- MYO6 (myosin VI): IAGP from ClinVar PMID:25741868
- PAX3 (paired box 3): EXP from CTD PMID:18553554; IAGP from ClinVar; IAGP PMID:12949970; 5 more
- SNAI2 (snail family transcriptional repressor 2): ISS from MouseDO
- TYR (tyrosinase): IAGP from ClinVar PMID:13680365; IAGP from ClinVar PMID:25577957

Further genes annotated to more specific terms (6):
- KITLG (KIT ligand)
- MPZ (myelin protein zero)
- MTFMT (mitochondrial methionyl-tRNA formyltransferase)
- NRL (neural retina leucine zipper)
- SMOC1 (SPARC related modular calcium binding 1)
- SOX10 (SRY-box transcription factor 10)

Disease: Waardenburg syndrome
A syndrome characterized by varying degrees of deafness, minor defects in structures arising from the neural crest and pigmentation anomalies of the hair, the skin and/or the iris of both eyes.
Identifier: DOID:9258
Synonyms: Klein's syndrome; Klein Syndrome; van der Hoeve Halbertsona Waardenburg syndrome; Waardenburg's syndrome; White Forelock (Poliosis) Syndrome with Multiple Congenital Malformations
Parent terms: is a autosomal dominant disease; is a syndrome; is a Multiple Abnormalities
Child terms with annotated genes: ABCD syndrome (1); microphthalmia with limb anomalies (1); PCWH syndrome (2); Waardenburg syndrome type 1 (2); Waardenburg syndrome type 3 (1); Waardenburg Syndrome Type 2 (5); Waardenburg Syndrome Type 4 (3)
